# sarcosine dehydrogenase activity

Organism: Homo sapiens
Source: Gene Ontology annotations
Aspect: molecular function
Evidence codes: IBA biological aspect of ancestor; IEA electronic annotation; ISS sequence or structural similarity

Catalysis of the reaction: sarcosine + H2O + electron-transfer flavoprotein = glycine + formaldehyde + reduced electron-transfer flavoprotein.

Genes annotated directly (1):
- SARDH (sarcosine dehydrogenase): enables, IEA; ISS; IBA

Identifier: GO:0008480
Parent terms: is a oxidoreductase activity, acting on the CH-NH group of donors, flavin as acceptor
